# terpenoid metabolic process

Organism: Macaca mulatta
Source: Gene Ontology annotations
Aspect: biological process
Evidence codes: IEA electronic annotation

The chemical reactions and pathways involving terpenoids, any member of a class of compounds characterized by an isoprenoid chemical structure and including derivatives with various functional groups.

Genes annotated directly: involved in, IEA (6):
CYP2C18, CYP2C19, CYP2C76, CYP2C8, CYP2C9, CYP2C93

Further genes annotated to more specific terms (86):
- A0A1D5QBT1
- ABCA4 (ATP binding cassette subfamily A member 4)
- ADH1A2 (alcohol dehydrogenase 1A2 (class I), alpha polypeptide)
- ADH1B (alcohol dehydrogenase 1B (class I), beta polypeptide)
- ADH4 (alcohol dehydrogenase 4 (class II), pi polypeptide)
- ADH6 (alcohol dehydrogenase 6 (class V))
- AKR1B1 (aldo-keto reductase family 1 member B)
- AKR1C1 (aldo-keto reductase family 1, member C1 (dihydrodiol dehydrogenase 1; 20-alpha (3-alpha)-hydroxysteroid dehydrogenase))
- ALDH1A1 (aldehyde dehydrogenase 1 family member A1)
- ALDH1A2 (aldehyde dehydrogenase 1 family member A2)
- ALDH1A3 (aldehyde dehydrogenase 1 family member A3)
- ALDH3A2 (aldehyde dehydrogenase 3 family member A2)
- AWAT2 (acyl-CoA wax alcohol acyltransferase 2)
- BCO1 (beta-carotene oxygenase 1)
- BCO2 (beta-carotene oxygenase 2)
- CEL (carboxyl ester lipase)
- CES2 (carboxylesterase 2)
- CLPS (colipase)
- CYP1A1 (cytochrome P450 family 1 subfamily A member 1)
- CYP1A2 (cytochrome P450 family 1 subfamily A member 2)
- CYP1B1 (cytochrome P450 family 1 subfamily B member 1)
- CYP1D1 (cytochrome P450 family 1 subfamily D member 1)
- CYP26A1 (cytochrome P450 family 26 subfamily A member 1)
- CYP26B1 (cytochrome P450 family 26 subfamily B member 1)
- CYP26C1 (cytochrome P450 family 26 subfamily C member 1)
- CYP2S1 (cytochrome P450 family 2 subfamily S member 1)
- CYP2W1 (cytochrome P450 family 2 subfamily W member 1)
- CYP3A4 (cytochrome P450 3A64)
- CYP3A43 (cytochrome P450 family 3 subfamily A member 43)
- DGAT1 (diacylglycerol O-acyltransferase 1)
- DGAT2 (diacylglycerol O-acyltransferase 2)
- DHRS3 (dehydrogenase/reductase 3)
- DHRS4 (dehydrogenase/reductase 4)
- DHRS4L1 (dehydrogenase/reductase (SDR family) member 4 like 1)
- DHRS7 (dehydrogenase/reductase 7)
- DHRS9 (dehydrogenase/reductase 9)
- DPM1 (dolichyl-phosphate mannosyltransferase subunit 1, catalytic)
- DPM2 (dolichyl-phosphate mannosyltransferase subunit 2, regulatory)
- FDFT1 (farnesyl-diphosphate farnesyltransferase 1)
- FDPS (farnesyl diphosphate synthase)
- GGPS1 (geranylgeranyl diphosphate synthase 1)
- HMGCR (3-hydroxy-3-methylglutaryl-CoA reductase)
- HMGCS1 (3-hydroxy-3-methylglutaryl-CoA synthase 1)
- HSD17B6 (hydroxysteroid 17-beta dehydrogenase 6)
- IDI1 (isopentenyl-diphosphate delta isomerase 1)
- LDLR (low density lipoprotein receptor)
- LIPE (lipase E, hormone sensitive type)
- LOC100424103
- LOC106996453 (aldo-keto reductase family 1 member B10)
- LOC699486 (liver carboxylesterase 1)
- LOC711440 (aldo-keto reductase family 1 member C3)
- LOC713150 (aldo-keto reductase family 1 member B10)
- LOC713738 (retinol dehydrogenase 16)
- LOC722798
- LPL (lipoprotein lipase)
- LRAT (lecithin retinol acyltransferase)
- LRP1 (LDL receptor related protein 1)
- LRP2 (LDL receptor related protein 2)
- LSS (lanosterol synthase)
- MVD (mevalonate diphosphate decarboxylase)
- MVK (mevalonate kinase)
- PECR (peroxisomal trans-2-enoyl-CoA reductase)
- PLB1 (phospholipase B1)
- PLPP6 (phospholipid phosphatase 6)
- PMVK (phosphomevalonate kinase)
- PNLIP (pancreatic lipase)
- PNPLA2 (patatin like phospholipase domain containing 2)
- PNPLA4 (patatin like phospholipase domain containing 4)
- RARRES2 (retinoic acid receptor responder 2)
- RBP1 (retinol binding protein 1)
- RBP2 (retinol binding protein 2)
- RBP4 (retinol binding protein 4)
- RDH10 (retinol dehydrogenase 10)
- RDH11 (retinol dehydrogenase 11)
- RDH12 (retinol dehydrogenase 12)
- RDH13 (retinol dehydrogenase 13)
- RDH14 (retinol dehydrogenase 14)
- RDH16 (retinol dehydrogenase 16)
- RDH5 (retinol dehydrogenase 5)
- RDH8 (retinol dehydrogenase 8)
- RETSAT (retinol saturase)
- RGR (retinal G protein coupled receptor)
- RPE65 (retinoid isomerohydrolase RPE65)
- SDR16C5 (short chain dehydrogenase/reductase family 16C member 5)
- SDR9C7 (short chain dehydrogenase/reductase family 9C member 7)
- TTR (transthyretin)

Identifier: GO:0006721
Synonyms: terpenoid metabolism
Parent terms: is a isoprenoid metabolic process
Child terms with annotated genes: sesquiterpenoid metabolic process (3); triterpenoid metabolic process (1); monoterpenoid metabolic process (2); diterpenoid metabolic process (72); terpenoid biosynthetic process (19); terpenoid catabolic process (9); carotenoid metabolic process (2); geranyl diphosphate metabolic process (1); geranylgeranyl diphosphate metabolic process (8); farnesyl diphosphate metabolic process (4)
